Organism: Schizosaccharomyces pombe
Source: Gene Ontology annotations
Aspect: biological process
Evidence codes: IBA biological aspect of ancestor

Genes annotated directly (2):
- elo1: involved in, IBA
- elo2: involved in, IBA

GO term: fatty acid elongation, monounsaturated fatty acid
Elongation of a fatty acid chain into which one C-C double bond has been introduced.
Identifier: GO:0034625
Parent terms: is a fatty acid elongation, unsaturated fatty acid
